Organism: Macaca mulatta
Source: Gene Ontology annotations
Aspect: molecular function
Evidence codes: IEA electronic annotation

Genes annotated directly: enables, IEA (7):
RPS3, UBA2, RNF185, LIMK2, RNF5, PARK7, UBE3D

Further genes annotated to more specific terms (25):
A0A5F7ZAM3, ANKIB1, ARIH1, ARIH2, AUP1, FOXL2, LOC716637, MARCHF6, MARCHF7, PPARA, PRKN, RNF125, RNF14, RNF144A, RNF144B, RNF180, RNF19A, RNF19B, RNF217, SIAH1, SIAH2, SIAH3, TOLLIP, TRAF6, ZMYM2

GO term: ubiquitin-like protein conjugating enzyme binding
Binding to a ubiquitin-like protein conjugating enzyme such as ubiquitin conjugating enzyme.
Identifier: GO:0044390
Synonyms: E2 protein ligase binding; small protein conjugating enzyme binding
Parent terms: is a enzyme binding
Child terms with annotated genes: ubiquitin conjugating enzyme binding (26)
